Organism: Homo sapiens
Source: Harmonizome dataset DisGeNET Gene-Disease Associations
Set type: disease
Association: gene-disease associations curated from genetic association studies
Measurement: genetic association by data aggregation from genome-wide association and other genetic association studies

Genes (288):
HLA-DQB1, CDS1, NOTCH1, F3, NREP, SERPING1, DHFR, CCR2, BDH1, ABCC2, ANXA2, HPX, HLA-A, CADPS2, POLR2G, GSTM2, PPTC7, GCLC, SLC13A4, HADHA, EDEM1, IFNG, SPP1, MMP9, GC,
PAH, MAP3K5, DNAJB9, HMOX1, ARG1, MST1, P4HB, SLPI, HAVCR1, CRP, PON1, TUBA1A, DDB1, GPD1, NME2, EPHX1, ALB, SOD1, IL6, VIM, GGH, FGA, SGF29, LRAT, CP,
BLVRB, RBP1, AGT, HBA2, HSPA5, COL14A1, GSTM1, MAP1LC3B, ADAM8, BAX, PC, TLR5, NR1H4, ECHS1, ERN1, SLC10A7, TCTN1, KNG1, PDK4, SUOX, ACTR3, SHC1, PPARA, ALDH9A1, PARK7,
KRT18, CTNNB1, CFAP20, GADD45A, TMED7, CYP2C19, CANX, ECHDC1, CDC25B, FMO3, CAT, ATG5, WASL, FLT1, PYGL, GOT1, CELA1, GSTT1, TMEM38B, GSTO1, GSTA4, E2F1, PNRC1, S100A11, PAN2,
NR1I2, PDLIM5, CLU, LGALS3, TF, PANX1, CYP8B1, HRH2, CSF3, RGN, PLAT, HPD, NFE2L2, IL11, HAO2, MCCC1, HPRT1, TALDO1, ANXA6, ITPR1, NR1I3, ABCC1, PRKDC, PTF1A, IL4,
SLC25A29, IL22, FADS2, SORD, APOE, PCOLCE, TTR, TMEM117, NR0B2, TMEM164, RIPK3, GSN, IL1A, MED1, IL1B, AHR, SORL1, BRD4, MDH1, CHRM3, PEX11A, MAT1A, FTL, ALDH1L2, CXCL1,
GSR, KITLG, CYP2B6, OCIAD1, DBT, DGAT2, CPS1, CCL2, APOA1, ABI1, GANAB, FASN, SULT2B1, IL18, CYP2A7, AIFM1, MTHFR, XYLB, DNAJC12, LTF, CCDC80, MST1R, CTSE, ENO1, IL1R2,
ME1, ACTB, IMMT, NAT2, UGT1A9, TNF, VEGFA, NR2F2, OGDH, NDUFS3, HMGB1, GPT, APOH, DHRS7, COL3A1, LAP3, SPIN2A, CCT3, PNP, ERLEC1, ARNT, UBA5, MMP2, NOX4, BPNT1,
ATOH8, ADIPOQ, C3, BDKRB2, IGF1, IRAK1, NR5A2, CYP1A2, GSTM3, VWF, HLA-DRB1, DLAT, SOD3, RASA1, ABCB1, COQ9, REEP5, TBXA2R, GDA, KRT8, GDI1, SOD2, UNC93B1, IFNA2, SESN2,
GRK4, TAGLN2, LTB4R, FCMR, EIF4EBP2, GCLM, CYP2E1, ACSL1, ZDHHC23, AASS, SULT1C3, DSC2, SNX18, SRP72, PUM1, CA3, ALDOB, FADS1, LCN2, ACOX3, SENP2, PTGS2, HACL1, SLC22A8, ACTN4,
PCYT1A, ATP6V1D, PLS3, JUND, TUBB4B, AMBP, NFXL1, CFH, EIF2AK1, RDH13, OAS1, BTD, GSTM4, F2RL3, IL17A, CYP2A6, OR51E2, NR1H3, CYP2C9, SELENBP1, PLG, SERPINA6, GSTP1, HLA-B, MTPN,
CYP3A4, SULT1E1, USP5, PRKCD, POLG, CKB, PZP, CXCL10, LBP, TGFBR1, PGM1, CAP1, CCT5

Gene list: Chemically-Induced Liver Toxicity
Link: https://www.disgenet.org/browser/0/1/0/C4279912
